Organism: Sus scrofa
Source: Gene Ontology annotations
Aspect: biological process
Evidence codes: IEA electronic annotation

Genes annotated directly: involved in, IEA (4):
- ORMDL1 (ORMDL sphingolipid biosynthesis regulator 1)
- ORMDL2 (ORMDL sphingolipid biosynthesis regulator 2)
- ORMDL3 (ORMDL sphingolipid biosynthesis regulator 3)
- SAMD8 (sterile alpha motif domain containing 8)

Further genes annotated to more specific terms (5):
- ENPP7 (ectonucleotide pyrophosphatase/phosphodiesterase 7)
- SIRT3 (sirtuin 3)
- SPHK2 (sphingosine kinase 2)
- PLA2G6 (phospholipase A2 group VI)
- SPHK1 (sphingosine kinase 1)

GO term: regulation of ceramide biosynthetic process
Any process that modulates the frequency, rate or extent of a ceramide biosynthetic process.
Identifier: GO:2000303
Synonyms: regulation of ceramide anabolism; regulation of ceramide biosynthesis; regulation of ceramide formation; regulation of ceramide synthesis
Parent terms: is a regulation of sphingolipid biosynthetic process
Regulates: regulates ceramide biosynthetic process
Child terms with annotated genes: negative regulation of ceramide biosynthetic process (1); positive regulation of ceramide biosynthetic process (4)
